Gene list: Flat Epithelial cells - Pancreas
Species: Homo sapiens
Database: Enrichr library HuBMAP ASCTplusB augmented 2022
Set type: marker genes of a cell type
Resource: https://hubmapconsortium.github.io/ccf-asct-reporter/

Genes (101):
ABCC3, ACSL5, ALS2CL, ANKRD22, ANO9, ANXA3, ARAP2, ARHGAP26, ARHGAP8, ARHGDIB, BMP4, C3, C6orf132, CA2, CARD11, CDK18, CHN2, CPM, CPVL, CRYBG1, CYP4F11, DAB2, DEFB1, DENND2D, DGKA,
DSC2, DTX4, EFNB2, EGLN3, EPHB6, EPN3, EPS8L1, GABRE, GALM, GATA6, GCOM1, GLUL, GPC4, GPRC5B, HLA-F, IL32, INAVA, ITPKB, JDP2, KITLG, KLF5, KRT7, KRT87P, LAD1, LAMA3,
LGALS9, LPAR1, LRRCC1, LYPD6, LYPD6B, MGLL, MOCOS, MPZL2, MYZAP, NCF2, NECTIN4, NFIA, NRP1, NTN4, NUP62CL, OXR1, PMEL, POF1B, PPP1R13L, PROM2, PRSS8, PTPN6, PYROXD2, RAB20, RASSF9,
RBPMS, RTP4, S100A14, SH2D3A, SH2D4A, SH3RF1, SLC2A9, SLC52A3, SLPI, ST14, ST3GAL1, STXBP2, SULT1A2, SYTL4, TACSTD2, TGFA, TGFBR2, THBS1, TINAGL1, TMC5, TMEM63A, TRIM34, TSPAN6, UBA7, UNC13D,
USP43
